Disease: Tachyarrhythmia
Species: Homo sapiens
Database: DisGeNET, all sources
UMLS: C0080203
Class: Finding

Score 0.3 or more (18):
AHR BCHE DRD2 GCG GNAS GNRH1 HTR4 INS KNG1 LEP LHB RYR2 SCT TNF TRH VIP VAV3 GAL
